EGFR -> ZNF259 Signaling
Homo sapiens, Enrichr library Elsevier Pathway Collection

Set type: genes taking part in a curated pathway
Resource: http://www.transgene.ru/disease-pathways/

Genes (10):
- AREG (amphiregulin)
- BTC (betacellulin)
- EGF (epidermal growth factor)
- EGFR (epidermal growth factor receptor)
- EREG (epiregulin)
- HBEGF (heparin binding EGF like growth factor)
- NRG1 (neuregulin 1)
- NRG3 (neuregulin 3)
- TGFA (transforming growth factor alpha)
- ZPR1 (ZPR1 zinc finger)
